GO term: mitochondrial protein quality control
Species: Aspergillus nidulans FGSC A4
Database: Gene Ontology annotations
Description: The chemical reactions and pathways resulting in the breakdown of misfolded proteins in the mitochondrion, which are targeted for degradation.
Identifier: GO:0141164
Parent terms: is a protein quality control for misfolded or incompletely synthesized proteins
Aspect: biological process
Evidence codes: IEA electronic annotation

Genes annotated directly (3):
- ANIA_05588 (i-AAA protease YME1): involved in, IEA
- ANIA_07029 (AFG1 family ATPase): involved in, IEA
- pim1: involved in, IEA
